3-methylcrotonyl-CoA carboxylase 2 deficiency
Homo sapiens, GenCC gene-disease validity submissions

Identifier: MONDO:0008862

Genes (1):
- MCCC2 (methylcrotonyl-CoA carboxylase subunit 2): definitive (autosomal recessive, Ambry Genetics); strong (autosomal recessive, Labcorp Genetics (formerly Invitae)) PMID:210210 PMID:11181649; definitive (autosomal recessive, G2P); strong (autosomal recessive, PanelApp Australia) PMID:11181649 PMID:27604308; 1 more
